Organism: Homo sapiens
Source: miEAA, NPInter mature

microRNAs (5):
hsa-miR-324-3p, hsa-miR-29a-3p, hsa-miR-29c-3p, hsa-miR-342-3p, hsa-miR-29b-2-5p

microRNA set: GID8
